# Clebopride

Organism: Homo sapiens
Source: Enrichr library IDG Drug Targets 2022
Set type: protein targets of a drug or compound
Resource: https://drugcentral.org/

Genes (13):
- ACHE (acetylcholinesterase (Yt blood group))
- ADRA2A (adrenoceptor alpha 2A)
- ADRA2B (adrenoceptor alpha 2B)
- ADRA2C (adrenoceptor alpha 2C)
- DRD1 (dopamine receptor D1)
- DRD2 (dopamine receptor D2)
- DRD3 (dopamine receptor D3)
- DRD4 (dopamine receptor D4)
- HTR2A (5-hydroxytryptamine receptor 2A)
- HTR2B (5-hydroxytryptamine receptor 2B)
- HTR2C (5-hydroxytryptamine receptor 2C)
- HTR4 (5-hydroxytryptamine receptor 4)
- KCNH2 (potassium voltage-gated channel subfamily H member 2)
